regulation of feeding behavior (GO:0060259)
Caenorhabditis elegans, WormEnrichr library GO Biological Process AutoRIF

Set type: genes linked to the term through PubMed papers that mention both

Genes (118):
aak-2, age-1, aho-3, alfa-1, atgl-1, bca-2, C54G4.4, ceh-22, ceh-28, cha-1, clec-151, clec-29, clec-34, clk-1, cmd-1, cye-1, daf-12, daf-16, daf-18, daf-2, daf-3, daf-7, daf-9, dbl-1, del-3,
del-7, eat-2, eat-5, egl-17, egl-19, egl-30, egl-4, egl-45, elc-2, F46C5.9, fat-5, fat-6, fat-7, flp-13, flp-17, flp-18, flp-2, flp-21, flp-5, fos-1, frpr-4, glp-1, glr-1, hen-1, hif-1,
hlh-30, hsf-1, ifg-1, ins-1, ins-7, ipla-2, isp-1, jun-1, kgb-1, kin-29, let-23, lid-1, lig-4, lin-3, lin-42, lrp-1, mdt-15, mef-2, mev-1, mgl-1, mgl-2, mgl-3, mod-1, mxl-3, nhr-136,
nhr-153, nhr-154, nhr-206, nhr-207, nhr-208, nhr-209, nhr-49, nhr-67, nlp-1, nlp-12, nlp-22, nlp-24, nlp-9, npr-1, npr-17, npr-18, npr-4, npr-5, npr-9, ocr-2, odr-10, odr-3, peb-1, pha-2, pha-4,
rab-7, rha-2, rheb-1, ser-1, ser-2, ser-3, ser-6, ser-7, sir-2.1, skn-1, slo-1, srh-234, tax-6, tyra-3, unc-2, unc-36, vhl-1, zag-1
